Relations of Homo sapiens DDX3X in MSigDB transcription factor motif sets, through Pathway Commons

DDX3X has its expression controlled by ARNT; ATF2; ATF4; CREB1; E4F1; MAX; MAZ; MYC; NRF1; TEAD1; YY1.